HP_METAPHYSEAL_CUPPING
Homo sapiens, MSigDB 2026.2.Hs, Human Phenotype Ontology

Metaphyseal cupping. Metaphyseal cupping refers to an inward bulging of the metaphyseal profile giving the metaphysis a cup-like appearance. [https://orcid.org/0000-0002-0736-9199]

Exact source: HP:0003021

Members (21):
- PCYT1A (phosphate cytidylyltransferase 1A, choline)
- ALPL (alkaline phosphatase, biomineralization associated)
- IDH1 (isocitrate dehydrogenase (NADP(+)) 1)
- MMP13 (matrix metallopeptidase 13)
- COL11A2 (collagen type XI alpha 2 chain)
- AIFM1 (apoptosis inducing factor mitochondria associated 1)
- HDAC6 (histone deacetylase 6)
- PTH1R (parathyroid hormone 1 receptor)
- BNIP1 (BCL2 interacting protein 1)
- LBR (lamin B receptor)
- CYP3A4 (cytochrome P450 family 3 subfamily A member 4)
- PEX5 (peroxisomal biogenesis factor 5)
- GPX4 (glutathione peroxidase 4)
- PAM16 (presequence translocase associated motor 16)
- RMRP (RNA component of mitochondrial RNA processing endoribonuclease)
- COL10A1 (collagen type X alpha 1 chain)
- CYP27B1 (cytochrome P450 family 27 subfamily B member 1)
- COL2A1 (collagen type II alpha 1 chain)
- TRIP11 (thyroid hormone receptor interactor 11)
- RMP64 (ribonuclease MRP subunit p64)
- INPPL1 (inositol polyphosphate phosphatase like 1)
